GO term: positive regulation of urine volume
Species: Gallus gallus
Database: Gene Ontology annotations
Description: Any process that increases the amount of urine excreted from the body over a unit of time.
Identifier: GO:0035810
Synonyms: elevation of urinary volume; increase in urine flow
Parent terms: is a regulation of urine volume
Aspect: biological process
Evidence codes: IEA electronic annotation; ISS sequence or structural similarity

Genes annotated directly (2):
- HAS2 (hyaluronan synthase 2): involved in, ISS
- INPP5K (inositol polyphosphate-5-phosphatase K): involved in, IEA
